Set: NEUROG1
Species: Homo sapiens
Database: Harmonizome dataset JASPAR Predicted Human Transcription Factor Targets 2025
Description: neurogenin 1.  (NCBI Entrez Gene Database, 4762)
Link: https://ncbi.nlm.nih.gov/gene/4762
Set type: transcription factor
Association: target gene-transcription factor associations predicted using known transcription factor binding site motifs
Measurement: association by computational motif search

Genes (1107):
BPY2B, BPY2, SLC39A13-AS1, SLCO1B1, BPY2C, ZNF479, STATH, AKR1C1, EFCAB13, HTN1, UBAP1L, SPEF1, UGT2B15, CHRM2, OR2T33, CEP97, PYDC5, OR8G3, CPE, OR5F1, ARID1B, ADAMDEC1, ISG20, ZNF679, OR4D1,
SERPINB11, OR5M1, BUB1B-PAK6, LRRN3, H4C15, OR4M2B, PWWP3B, ASB17, F13B, MAPK7, RAB14, IFNA8, LUM, TCEAL6, DLC1, CXCL10, PRSS38, OR6C3, MRAS, IL17F, RGS14, LRRC74A, ANGEL1, OR8H1, FGFRL1,
KCNMB3, MEP1A, OR1J1, HBS1L, A4GNT, SYT4, NOMO3, NOMO1, WASH8P, LINC02268, ZNF738, VCX, SLC16A9, OR56B2, MYOZ2, OR2F1, CHRNA6, TRHDE, TRIQK, OR11H1, OR11H12, NUDT19, FAR1, PRSS58, AMTN,
ACOD1, OR5AC2, COBLL1, TRIM40, OR4D6, MACC1, CSF2RB, FBN2, SMIM20, OR5K3, MRLN, OR2AK2, DUSP28, PRR5L, TLR7, FABP4, DEFB110, EXOSC8, CMC4, RPL10L, SLC19A1, LGALS3, FOLR2, MAGEB18, OR6C68,
KCNJ2, SLC25A5, ZKSCAN3, PCNX4, PDE8B, NDUFV2, CD3E, KRTAP3-2, ZNF317, FATE1, RRAGB, SUN3, MSR1, ZNF547, AKR1C3, MRPL43, HSPA2, CABP7, NT5C1B-RDH14, ZFHX3, SPINK14, ADGRG4, IAPP, SUMF2, UGT2A2,
OR5M9, HTN3, TRO, OR9H1, OR51A2, MAGEC3, OR52L1, LYG2, LCE7A, TMEM117, GZMK, HMGB4, UBE2NL, PPP1R21, SIGLEC12, DNAJC12, DDC, ZBED1, IFT43, H3C7, WFDC9, WDR36, VXN, OR4F17, SIDT1,
FOXR2, PDE6G, ASIC1, OR9I1, SCHIP1, XCR1, OR51B2, GTF2H2C, ARL8B, NPRL2, CYB561D2, TMEM260, ST6GALNAC5, SPATS2, KRT34, DEFB104A, NUGGC, BDH1, WNT16, AZGP1, BBX, SAP30, PLGLB2, ZNF431, OR2V2,
KCNS3, OR2L3, RFT1, PSMG4, TACR1, REP15, CTNNBL1, PCDHGB2, OR5P3, LRRC19, CLDN18, OR52B4, OR1L6, NPIPB8, SETD4, GPR52, CCDC196, SLC30A10, FCRLB, FMC1-LUC7L2, HSFY1, RINL, DYRK3, ASB15, OR6Y1,
PDE1A, CLEC1B, SLC9C2, TRIM59, TMEM144, CYP2C9, ABHD4, C4BPA, TIMM50, UBN2, P2RY14, CCM2, TNFAIP6, OR5T1, LRIT2, PNKD, C1QTNF7, PCDHGA5, RXFP2, DYNAP, PFKFB2, MFF, LRRC8D, DOK3, OR5H14,
SFTPA2, SPDYE3, SCD, SLC2A11, HTATIP2, FUT9, OR6C74, P2RY10, OR7A10, CYLC1, PLAC8, USH2A, FBXW8, RTL3, ZNF662, ADGRB2, VGLL1, OR2T12, KRTAP19-3, TMEM236, OR13A1, SCN10A, OR2L2, NLRP9, OR4N4C,
GLRB, CD300LD, EPCIP, ANKS4B, PCDHA1, OR4N5, TUBA4A, SACK1A, CDC73, MAS1L, CAVIN4, JCHAIN, NT5E, FAN1, CDADC1, MRPL40, PMEL, KIR2DL4, SLC40A1, ICE1, TOX4, ERICH2, TMEM139, DEFB106A, CNGB3,
RUNX1T1, ZNF331, LCE2D, OLFML3, GTF2H1, MLANA, FBXW10B, ZNF548, FSHB, OR8J3, CA1, PITRM1, OR52B6, LYZ, GALNT8, OR2T5, TRPC6, ISY1-RAB43, DNPEP, IFNW1, OR4N4, CFAP68, METAP2, CD79A, FAM9B,
LGSN, CCDC54, GAGE12B, BMX, NRSN1, CD38, MEI4, DHRS7, KCTD18, WFDC3, DNTTIP1, TCF7L2, PPIG, MRPS11, MRPL46, PLEKHB2, ARHGEF33, CTSK, RNF133, GBE1, PPL, ZNF134, OR5L2, VNN1, G6PC2,
DAW1, OSTC, BET1, CLEC6A, FPGT-TNNI3K, ANKRD20A1, CDH19, GABRG2, TFAP2D, FLRT3, SLC26A3, NAT8, TAS2R60, OR52R1, POLGARF, PDCL2, STK31, TAL2, PLS1, MRPL50, CBLN2, TTR, POU1F1, FBF1, SCAPER,
OR52A5, FRG2C, FRMPD4, MACIR, DEFB107B, ZSCAN16, ZKSCAN2, ZCCHC13, OR56A4, CLDN20, ZBTB10, ABCD2, CLEC4G, TMEM45A, OR8S1, C1GALT1C1, OR6C4, KRTAP4-6, CLEC3B, FGL2, ENPP6, HEMGN, PIGQ, NHLRC4, IFNA16,
CEP83, MAPK14, ZNF658, NGLY1, INPP5D, APOH, TLR3, ASAH2, GET1, ABCB8, GEN1, R3HCC1, OR5J2, CNTNAP2, HCCS, CDKAL1, EPB41, PALMD, PSKH2, PRKG2, RGS21, NLRP12, CYP2A7, ABHD2, KRTAP22-2,
DAZL, MOGAT2, CFAP73, FAM13B, EIF2S3B, STX19, OR6N1, ADGRE2, TIMMDC1, BMP10, CCR1, CR2, OR10J4, TFEC, GUCA1ANB-GUCA1A, SPADH, KIAA0408, THADA, CPA2, RTL9, NKAPL, ARF6, OR10D3, GSTA4, CXXC1,
RHOF, ZNG1E, SPTLC3, ATP6V1G3, GPR18, SPATA9, MMRN1, IL12RB2, SLC34A2, UBA5, IL12RB1, FGFBP2, ADGRL4, PCDHA11, DCN, NELL2, SLC36A1, POLA1, PLA1A, PRSS37, SLC25A46, NCAPG, GPRIN3, FCF1, AREL1,
H1-4, GPSM2, TTC14, CABCOCO1, RIOX2, CIBAR1, CD163L1, UBTFL1, CSNK2A2IP, RETREG2, TUT1, KPNA2, PCDHA2, OR11H6, SSR3, OR6N2, ZNF800, GKAP1, MSRA, DYNC1I2, ZACN, CALHM4, TMPRSS11F, OR13F1, PTTG2,
ZNF514, ZNF2, OR6K2, OR7G3, ABCG1, KCNJ18, ABCC2, TMEM209, UTP6, MLYCD, HECA, LYZL1, ADGRL2, NXF1, PRKG1, PCLO, VRK2, WDR41, AP4S1, LYVE1, LMO3, CFTR, PCDHGA6, ST7L, PGAP1,
SEC14L4, SPATA7, NYAP2, SLC38A1, CCAR1, APOOL, HNRNPA1L3, WDFY4, CDA, DEFB135, CALHM6, CNGA2, MX2, DESI2, BLID, KRTAP19-6, MYMK, KRTAP20-1, CD101, DUSP19, DDI2, S1PR1, C8A, CCL23, LRTM3,
KLHL38, FCRL3, LRRTM2, RGL4, SYTL5, UTP4, PRDX5, SLITRK5, OR11H4, CPNE2, GNRHR, COX7A2, TSHB, GNE, ERP27, CYB5R5, THSD1, KRTAP13-4, GRAMD2B, LRRC53, MICAL2, OR4D10, OR10P1, KRT85, CRYM,
DAPK1, CTSC, TAS2R19, CNPY3, BMP2, ELF5, HAT1, KPRP, AQP4, PRPSAP2, AMBN, KLRF2, LIMD1, SELENOP, IFIT3, ELMOD3, RETSAT, MPG, LRRFIP2, FCRL5, CLDN12, DCX, SNTG1, AKAP12, ANTXR2,
MANEA, SPINK1, TMEM191B, AGL, GLYATL2, FOXP3, UBQLN3, WDR7, PLA2G2F, LILRB1, SLC16A1, TAB3, SLC2A2, MMP7, TAC4, P2RX3, CDH26, LCE3C, BCL2L15, GMNN, IL22, HLA-DRB1, HLA-DRB5, SLC17A4, ARMCX5-GPRASP2,
OR4K17, ZNF268, TRIM23, MTHFSD, SPPL2A, SPIC, BTBD3, PRL, IL33R, IL18R1, AOC1, GDA, OR51F1, PITX2, NFIB, RNASE1, PAPOLG, PLEKHG5, HTR1E, LNC-LBCS, ZNF681, THSD4, OR2B8, SMIM10, RGS18,
EEF1A1, TAFA1, MIURF, SAP18, ATP23, SERTM2, AADACL2, SPATA31E1, SSR4, MKRN3, AGAP4, CD163, FZD1, TCEAL2, HEMK2, RAB2B, ANKRD46, HESX1, APPL1, MAP4K2, SLC39A10, BIRC3, OR2H1, OR11A1, IQCJ,
OR8K5, GTPBP8, HSD17B13, ARHGAP11A, ARHGAP18, SETD7, PLCB1, TAAR1, PLAAT4, AREG, TSPAN19, LRRIQ1, OR2G2, CRYGD, MAGIX, TRPM3, VIT, APOF, DAPL1, BECN1, OR6C6, RPL21, PRR13, BEND2, HTR3D,
ALDH18A1, ESD, TMPRSS4, ZSWIM5, PIKFYVE, GABRR3, HDGFL1, SMOC2, OR1J4, OR2M3, PDXP, IFNA21, DEFB134, PRSS2, CAPN11, PRCP, FPR3, PAK1IP1, CKMT1A, CKMT1B, HDHD5, TTC29, DHCR7, VTA1, DDX4,
TRIM49D2, CCL15, IDI2, SMCO1, OR5T3, TAS2R50, TEX29, OR2M7, KHNYN, MAP7D3, BOLA2B, COPS3, PTP4A1, DUSP29, ZNF606-AS1, RIOK1, PFKP, IDH1, VPS45, COL6A5, ANKDD1B, OR56B4, SLCO1B3, SLC7A13, KRTAP4-4,
KCNK16, HIF1A, TNFAIP3, PRPS1L1, OR2L5, DEFB115, PRAMEF7, SMIM30, PCDHGB7, TCEAL7, DNMBP, GCC1, CEP135, POSTN, TRIM6-TRIM34, DRD3, CASP2, SMIM21, RAB33B, EPGN, XKR3, SLC25A18, NLRP8, TFF1, NCOA1,
ANKRD30B, TMEM202, IFT81, FOLR3, DSG4, GLYATL3, RGS4, TTF2, SEMA3E, NDUFC2, SNX31, ZNF429, MLLT10, PHF20L1, TAAR9, ADORA2A, PCMTD2, ZNF543, ATP6V1B2, CDRT15L2, TMPRSS15, CYP2C8, GPRC6A, HNF1A, RNASE3,
MRPL30, RUFY1, NR2E3, CPXM2, FOXO4, DEFB105B, OTOL1, GSDMB, OR2T6, RBAK-RBAKDN, SLC25A21, WNT2B, MCM10, SMYD5, LRIF1, PTK7, IL7R, PVALB, KLRF1, B4GALT3, SLC51A, ZDHHC19, UBASH3A, HRNR, RPS13,
CTXN2, OR10Z1, TRIM49, OR13C8, ZNRF1, KRCC1, MBD3L5, CTNNAL1, SCYGR5, NR1H3, DDHD2, PHYHD1, OR6B1, ANKRD31, SYT9, RTP1, USP8, DEPTOR, SH3BP5, UGT1A4, FBXL22, SAMSN1, HEPACAM2, OR2A2, OR6P1,
ARMCX3, LCE3D, NUDT13, TRIM77, HPGDS, KIF7, DIO2, KLF17, P2RY13, HMGCR, OR51A7, SNORC, MRPL13, OR4C13, SPMIP5, TAS2R10, DMBT1, TRMT10C, OR5M10, KRTAP9-1, RAG2, RBM46, KRTAP19-2, POTEH, NLRP2B,
ODF4, OR52N1, PWP1, RAPGEFL1, XRCC4, AIFM2, OR4Q3, TELO2, LRRC2, EXD2, LECT2, MMUT, TTC5, PDPK1, ITGAM, DDX3Y, MAGOHB, TARP, ZNF699, RPS4X, IZUMO1R, ZNF155, OR4C3, HOXD11, TNIP3,
HSFY2, NPHP3, SPMAP2L, IHO1, ZNF735, NRG1, KMO, NOL6, PHF3, TMC3, ERVV-2, OR4K13, SERPINA2, MATR3, PMPCB, OR2M2, RBM33-DT, KRT10, GRID2, MGAT4C, SPRR5, TMEM169, PTCHD4, ZNF784, TNMD,
KCNIP2, KRTAP10-8, SASH1, ZP4, CEP128, CXXC5, MTX2, TGFBR2, OLFM3, H2AC11, TINAGL1, NXPE2, H3-3A, ERMN, ZNF233, MS4A15, OLR1, PM20D1, PGM1, OSBPL2, MS4A1, FMO3, ASB14, IARS2, TRPM1,
GPR34, PLOD2, C1GALT1, OR5D13, SCYGR4, PARM1, HIVEP2, MCCC2, TSR2, SOSTDC1, OR5AL1, SMTNL2, ZNF664, AKR1A1, TMEM106B, SLC17A6, WWP2, PODXL, SPACA9, ZNF93, ACSF2, ABCG2, ADD3, LCE4A, TTC8,
OR8U1, SERPINI2, AKAP9, OPN1MW3, SPRR2B, RUNDC3B, UGT2B11, HIP1R, SLC39A8, KRTAP11-1, NKTR, CT45A10, ZNF614, MAP2K4, ALG6, SLC25A26, NCKAP1L, CCDC172, OR10W1, CERS4, DNAJB7, OR4K3, POP5, PLPPR2, SPTA1,
TSPAN33, ALPL, SNX2, EPHX2, PXYLP1, RNASE11, ZNF212, PARP9, DMRTA1, OR52J3, FER1L6, MGAT5, GSTO1, FIGN, TAS2R20, KRT36, TDRD6, TMEM131L, GPRC5D, ZKSCAN8, NEUROD2, OR6A2, AWAT1, PKD1L2, ATP6V1G2,
VASP, PCDHGB6, OCM2, ZNF333, ADGRE3, SMAD4, RAB43, BNIP1, PTGR1, MSANTD3-TMEFF1, DUSP22, RGN, RBM7, ALDH1A2, PCDHGC4, TYR, IL38, OR13C4, FAM209B, GAP43, PRR7, PLCXD2, MORC4, B9D1, SELENOH,
COL3A1, GM2A, FAM170B, CYTIP, SMYD1, LAD1, ASCL3, RHOH, H2BC4, ADAT2, NAIP, DHRS7B, OR51B4, GPATCH2L, BAG1, OR8K1, HROB, ATP6V0B, SH2D1B, CT45A8, TEP1, IGSF9, PBOV1, RPE65, LAMB4,
CRYBG2, DNAJC7, S100P, APOE, SEC14L3, PHLDB2, CREB3L4, CHMP5, APOBEC2, NFKBIL1, SFTPA1, PCDHB5, MUC22, S100A7, CHRNB1, MUSTN1, LRRC8B, DIS3L2, GOLGA8B, ITGB7, CFAP77, OR4E1, TMT1A, PRAMEF26, ZNF518A,
UPK3B, LACC1, CYP4B1, NCS1, AQP6, ABT1, DNAAF4, CLHC1, GYPE, MRAP, NATD1, PYDC2, OR3A3, MLPH, RERG, GCNT3, OR2G3, PSMD9, HLA-DQA1, TLDC2, OR1E2, ZNF639, SRRM1, ATOH8, GPR151,
NEBL, MIPEP, LILRA6, MCMDC2, ASDURF, HIF1AN, PTPN20
